Organism: Homo sapiens
Source: Harmonizome dataset GO Molecular Function Annotations 2023
Set type: molecular function
Association: gene-molecular function associations from curated gene annotations
Measurement: association by literature curation

Genes (342):
RGN, THAP11, ZEB1, ANPEP, ADH1C, KDM1B, SHH, TIMP2, PLSCR1, ZNF185, CDIP1, ZCCHC4, USP33, MT3, ZMYND8, LOC101929989, MORC2, ITGB1BP2, NQO2, PRM2, ZNF675, ENPP2, SIAH1, ALKBH8, SMPDL3B,
ENPP7, MT1L, PRKN, NUDT12, NAPEPLD, ZNF84, TIMP1, SLFN13, TIMM13, DPP3, MEFV, RBSN, SIRT2, POLR2L, ZNF282, ZNF208, TARS1, CHORDC1, MYRIP, ALPI, MT1M, RC3H1, GLO1, TIMM8B, ZNF90,
ACE2, ZNF593, SEC23A, D2HGDH, RAG1, FNTB, NAALADL1, CALB1, PRIMPOL, MMP23B, SEC24D, TNP2, SMPDL3A, ZNF205, SOD1, CXXC4, PHF5A, RCHY1, MDM4, KNG1, TAB2, IKZF4, RNF5, CHD3, MT1X,
ADAM33, CAD, TK1, QPCT, SKI, KLF7, ENPEP, TAB3, KAT6A, MT1H, MMP9, SEC24A, BAZ1B, ZNF93, DPF3, CDA, UHRF1, PGGT1B, ZNF146, UPB1, POLA1, TRAF7, ECE1, DPEP1, CTCF,
KDM7A, SLC39A4, ADAMTS13, SHANK3, ZNF91, GALT, LTA4H, BHMT2, APOBEC3F, MYCBP2, ADH1B, ADAM8, MT1A, SMAD3, SNCA, MSRB3, WT1, FBXL19, ZNF331, PAPPA, CBLC, BIRC2, DHX58, RNF26, CRIP2,
MME, RBAK, ALAD, RNPEP, ZBTB32, RNF125, KMT2A, NSD1, LOC440434, TIMM10, ZNF8, SHMT1, GLI2, MT2A, QPCTL, HDAC4, SLU7, SEMG2, CRIP1, MMP8, ERAP1, SEC24B, S100A9, ZMYND11, EGR1,
TNFSF10, CDO1, TES, AIRE, SIRT3, CPA2, KDM2B, TET1, ADH1A, ZFP37, GRIN2A, RASGRP1, PAPPA2, SAMHD1, CD4, ADAMTS4, GTF2B, ADAM30, S100A7, SIRT5, ALPP, PHF14, IKZF5, TRIM28, BBOX1,
MT1E, S100A5, ZNF92, ATP13A2, APIP, KDM5A, PTGR2, DUSP12, S100A8, ARIH1, TMEM163, TRHDE, ARIH2, ASAH2, RNF2, KMT2B, BLM, RPH3A, APOBEC3G, KDM4A, S100B, CZIB, ZNF214, PHEX, SAP30L,
KDM2A, PRDM2, PDXK, RPS29, LVRN, ADH4, RNF112, CLIP1, CSRP1, S100A13, SLC30A8, ZNF212, USP16, ADA, ZFPM2, TRIM2, GLRA1, ADH7, BKGD, TP53, TET2, LIMS1, MT1B, SMPD1, DPYS,
DHH, PHF8, MMP13, EEA1, BHMT, ZNF75D, ENPP3, PHF1, ISCU, UBA5, RABIF, TRIM24, MDM2, ENPP1, HNRNPC, PPARG, PDE2A, ERAP2, KLF4, MSRB1, ARHGEF2, ZNF2, WDFY1, HDAC10, LNPEP,
KDM5B, TRIM54, LCN1, ESCO1, TET3, CDADC1, MYT1, ACE, PARP1, ZFPL1, PLA2G15, RNF8, PRIM1, ZNF195, KDM4C, PAM, BMI1, CHMP1A, TNKS, CBLB, RNF11, MSRB2, PITRM1, GCH1, EPRS1,
AOC1, CALR, KDM5C, RABGGTB, MT1F, ZNF117, SEMG1, ZNF3, ACR, THAP1, CHD4, MT1G, HIF1AN, TADA2A, CXXC5, CA9, SIRT6, ADH6, S100A12, CA2, TIMM9, ZDHHC15, SLC25A16, ACER3, SEC24C,
ZNF22, ZFYVE1, ZKSCAN5, NT5E, IDE, ADAMDEC1, HHIP, KPNB1, RPS27, P2RX4, NRG1, SHMT2, CYLD, IFIH1, ADAMTS3, PIAS4, PEX12, ZIM2, SORD, ZMYM2, GRIN2B, DNAJC24, LANCL1, RASSF1, ZDHHC20,
SUV39H2, MNAT1, MMP16, ENPP5, TRIM8, LITAF, ADH5, LACTB2, ACMSD, NPEPPS, ZACN, ZNF184, PTPN1, RXRA, RIGI, MMP12, RAG2

Gene list: zinc ion binding
Interacting selectively and non-covalently with zinc (Zn) ions. (Gene Ontology, GO_0008270)
Link: http://amigo.geneontology.org/amigo/term/GO:0008270
